Gene set: ST6GALNAC3
Species: Homo sapiens
Database: Enrichr library BioPlex 2017
Set type: proteins that physically interact with the named protein or belong to its complex
Resource: http://bioplex.hms.harvard.edu/

Genes (12):
TMED6, KLRG2, PTCH1, CLEC2D, CAMK1, DSG4, PKP3, SCN3B, DUSP14, GGT7, NCEH1, PON2
